# EBI-2511

Organism: Homo sapiens
Source: Probes & Drugs

Targets (6):
- AEBP2 (AE binding protein 2): cellular pActivity 8.4
- EED (embryonic ectoderm development): cellular pActivity 8.4
- EZH1 (enhancer of zeste 1 polycomb repressive complex 2 subunit): cellular pActivity 8.4
- EZH2 (enhancer of zeste 2 polycomb repressive complex 2 subunit): inhibitor; biochemical pActivity 8.1; cellular pActivity 7.68
- RBBP4 (RB binding protein 4, chromatin remodeling factor): cellular pActivity 8.4
- SUZ12 (SUZ12 polycomb repressive complex 2 subunit): cellular pActivity 8.4
